Organism: Schizosaccharomyces pombe
Source: PomBase single-locus phenotype annotations

Genes whose perturbation gives this phenotype (1):
- alp14 (microtubule polymerase alp14): alp14delta (deletion, microscopy) PMID:26124291

Further genes annotated to more specific terms (12):
- ase1 (antiparallel microtubule cross-linking factor Ase1)
- atb2 (tubulin alpha 2)
- gtb1 (gamma-tubulin)
- klp5 (kinesin-8 family plus-end directed microtubule motor Klp5)
- klp6 (kinesin-8 family plus-end directed microtubule motor Klp6)
- les1 (nuclear bridge Ish domain protein Les1)
- mal3 (microtubule-binding protein Mal3)
- nda3 (beta-1 tubulin)
- nem1 (Nem1-Spo7 phosphatase complex catalytic subunit Nem1)
- peg1 (CLASP family microtubule-associated protein)
- rqc2 (ribosome quality control complex subunit Rqc2)
- tea2 (kinesin family plus-end directed microtubule motor Tea2)

Phenotype: abnormal microtubule polymerization during vegetative growth
A cellular process phenotype observed in the vegetative growth phase of the life cycle in which microtubule polymerization, i.e. the addition of tubulin dimers to the plus end of a microtubule, is abnormal.
Identifier: FYPO:0004614
Synonyms: abnormal microtubule growth; abnormal microtubule polymerisation; abnormal microtubule polymerisation during vegetative growth
Parent terms: is a abnormal microtubule dynamics during vegetative growth
Child terms with annotated genes: decreased spatial extent of interphase microtubule polymerization (1); decreased microtubule polymerization (4); abnormal kinetochore microtubule polymerization during mitotic metaphase chromosome recapture (1); abolished microtubule polymerization (1); increased microtubule polymerization (4); abnormal rate of microtubule polymerization during vegetative growth (9)
